Organism: Homo sapiens
Source: ChEA3 tissue library, heart
Content: genes co-expressed with the factor in samples of this tissue

Co-expressed genes (300):
APBB1, ALDH4A1, MIB2, ZNF219, TMEM201, PACS2, TMEM94, CTBP1, SNTA1, GATA4, HDAC5, FAM3A, ARRDC1, GPS1, ZSCAN18, TRMU, ZNF444, NECAB3, PPP1R26, RHOT2, JUP, SH2B1, PCIF1, PRDX2, COQ8B,
POLRMT, JPH2, HEXD, BCAT2, ZNF853, TMEM129, ROGDI, GPSM1, MED24, PDXP, PIN1, MRPS26, BAP1, B4GAT1, SGTA, PPP5C, DHX30, PMPCA, ZFTRAF1, SPSB3, ZNF768, SRF, PLEKHH3, ACTR1B, RNF31,
MVB12B, SMARCD3, RAB40C, NFYC, PPP2R1A, MIGA2, PTGES2, ZER1, LRCH4, GBA2, NR2F6, KLHDC3, GAMT, TLE2, RGL2, SCRN2, BAG6, RNF5, ELAC2, LRRC14, PCBP4, DAB2IP, MAPK8IP3, SCMH1, INPP5E,
HDHD5, DUS1L, THAP11, CRACR2B, R3HCC1, PANK4, SMG5, CDC34, VPS28, ATP5MC2, DMAC2, TAB1, MED25, RBM42, CRIP2, POLD2, FBRSL1, CUEDC2, RABL6, USF2, KCNH2, TMC6, ABHD8, THAP4, ABHD17A,
MRPL28, TRAPPC9, SCRIB, NUDT16L1, INTS11, SHARPIN, ACAP3, CIAO3, INPPL1, ZC3H3, SELENOO, PIGQ, TOM1, IRF2BP1, THRA, MRPL38, PGAP3, NEURL2, ALKBH5, REXO1, ATG4D, CCDC106, SAMD10, PPIF, KLHDC8B,
RAB11B, FIZ1, TFEB, CASKIN2, AKT1, GIT1, ZNF362, TRAP1, UBE2O, SPEG, HIGD2A, FASTK, DENND4B, UCK1, ECI1, PTOV1, OTUB1, COQ4, ADCK5, EEFSEC, CTDSP1, SELENOW, ENDOG, PPP1R16A, CDK9,
ZBTB42, RABEP2, RAB11FIP3, MCRS1, HSF1, ASPSCR1, SLC29A2, YJU2B, NKX2-5, IGHMBP2, UCKL1, RPP25L, NKIRAS2, SIVA1, PWWP2B, PRPF40B, SREBF2, MDH2, PICK1, TMEM259, MBD3, ABTB2, GORASP1, DYNC2I2, ST3GAL3,
NELFB, ZNF511, AKAP8L, HID1, PMF1, CRAT, STRN4, ALDOA, SGSM3, PTDSS2, TUFM, PPP2R3B, CORO6, TELO2, TIMM17B, RALGDS, ERBB2, CCDC97, ZNF358, PRKAR1B, GTPBP6, VARS2, SAMD1, INTS15, IDH3G,
PAGR1, NPEPL1, ZNF787, MCAT, PHF2, SPG7, P4HTM, PUF60, DNAJC4, MYO18A, RAI1, BRF1, CLPP, SDR39U1, INTS1, TSPOAP1, FPGS, VEGFB, TAF6L, TLE5, ARF1, CDIP1, MAP2K2, PREB, NDUFS8,
RTL8C, GLI4, XAB2, BRAT1, POLL, SIX5, ZNF865, HSPBP1, AGAP3, TAF1C, TCEA2, ULK3, BCKDHA, ASB2, MMP15, FRAT1, ERCC1, PLEKHM2, UBL7, NT5C, MAGEF1, C8orf82, AJM1, FLOT1, ATP5F1D,
SHC2, LRRC47, ERI3, MPND, MBD1, KLHL30, PPP1R37, BCKDK, EEF1A2, TNK2, MAF1, MRPL43, TPRN, PYGO2, ABHD14A, ANTKMT, IL11RA, AAMP, BCAR1, NDUFAF3, DGCR6L, PEMT, HACL2, RGS12, MAP2K7,
FBH1, TYK2, PROB1, OBSL1, GPI, EXTL3, EXOC3, FAAP100, CCDC85C, BANF1, GALT, ARVCF, REX1BD, GYS1, SCAND1, MEGF8, PCBD1, NDUFB11, CASZ1, TMED1, CLUH, RNPS1, ZBTB48, MCRIP1, TRABD

Transcription factor: REPIN1 (replication initiator 1)
